# Breast_Martin08_22genes_FournierSignature

Organism: Homo sapiens
Source: GeneSigDB
Tissue: Breast
Study organism: Human
Platform: affy_U133A
Source paper: PMID 18714348, TableS11

Table S1. List of 22 genes in prognostic signature of Fournier et al. 2006

Genes (22):
- ASPM (assembly factor for spindle microtubules)
- FOXM1 (forkhead box M1)
- ZWILCH (zwilch kinetochore protein)
- CKS2 (CDC28 protein kinase regulatory subunit 2)
- CEP55 (centrosomal protein 55)
- SNORA48 (small nucleolar RNA, H/ACA box 48)
- TUBG1 (tubulin gamma 1)
- DUSP4 (dual specificity phosphatase 4)
- ODC1 (ornithine decarboxylase 1)
- CDKN3 (cyclin dependent kinase inhibitor 3)
- TNFRSF6B (TNF receptor superfamily member 6b)
- SERPINE2 (serpin family E member 2)
- FGFBP1 (fibroblast growth factor binding protein 1)
- TRIP13 (thyroid hormone receptor interactor 13)
- VRK1 (VRK serine/threonine kinase 1)
- ACTB (actin beta)
- NCAPG (non-SMC condensin I complex subunit G)
- CAPRIN2 (caprin family member 2)
- AURKA (aurora kinase A)
- ACTN1 (actinin alpha 1)
- RRM2 (ribonucleotide reductase regulatory subunit M2)
- EPHA2 (EPH receptor A2)
